midbody
Homo sapiens, Harmonizome dataset GO Cellular Component Annotations 2015

A thin cytoplasmic bridge formed between daughter cells at the end of cytokinesis. The midbody forms where the contractile ring constricts, and may persist for some time before finally breaking to complete cytokinesis. (Gene Ontology, GO_0030496)

Link: http://amigo.geneontology.org/amigo/term/GO:0030496
Set type: cellular component

Genes (119):
AGBL5 ALKBH4 ANKRD54 ANXA11 ANXA2 ARF6 ARL2BP ARL3 ARL8A ARL8B ASPM AURKA AURKB AURKC BIRC5 BIRC6 C6orf89 CCDC124 CDC42 CDCA8 CDK1 CENPE CENPF CEP126 CEP44
CEP55 CHMP4A CHMP4B CHMP4C CLIC4 CTDP1 CTNND1 CYLD DCTN3 DDX11 DNM2 ECT2 ENTR1 ERH FLCN GDI1 GEM GNAI1 GNAI2 GNAI3 HEPACAM2 HSP90B1 HSPA5 INCENP IQGAP1
IST1 JTB KATNA1 KATNB1 KEAP1 KIF13A KIF14 KIF20A KIF23 KIF3B KIF4A KLHL9 LZTS2 MAK MAP10 MAPRE3 MITD1 MPLKIP MTCL1 MYH10 NEK2 NOAZFP PDXP PIK3C3 PIN1
PITPNM1 PKN1 PKN2 PKP4 PLK1 PPP1CC PSRC1 PTCH1 RAB11FIP3 RAB11FIP4 RACGAP1 RACK1 RALA RALB RAN RAP2A RASGEF1B RCC2 RHOA RNF8 SCCPDH SEPTIN1 SEPTIN12 SEPTIN2 SEPTIN6
SEPTIN7 SIRT2 SLC2A1 SPAG5 SPART SPAST SSH1 SVIL TEX14 TOPORS TRIOBP TTC19 TTC28 TXNDC9 USP8 VPS37B VPS4A ZFYVE19 ZFYVE26
